GOMF_SHORT_CHAIN_FATTY_ACID_COA_LIGASE_ACTIVITY
Mus musculus, MSigDB 2026.2.Mm, GO molecular function

short-chain fatty acid-CoA ligase activity

Exact source: GO:0031955

Members (7):
Aacs, Acsm1, Acsm2, Acsm3, Acss1, Acss2, Acss3
